# Microlissencephaly ORPHA:1083

Organism: Homo sapiens
Source: Enrichr library Orphanet Augmented 2021
Set type: genes associated with a disease
Resource: http://www.orphadata.org/

Genes (102):
SLC75A1, CHTF18, REEP4, PPP1R35, SUV39H1, WRAP73, G6PD, SH3BP1, NDOR1, CSNK1G2, ASF1B, TMEM39B, MED25, DHX37, GRK6, GTF3C5, ZNF598, TBL3, RNF166, XPO6, RNF40, RGS19, WRAP53, NDE1, ZC3H3,
ZC3H18, RBM38, ZNF574, EDC4, ZNF408, ADISSP, TRMT1, SNRPA, TRABD, NRM, ESS2, CXXC1, TAF6, CSK, KATNB1, ZNF581, PPP1CA, IMPDH1, ZNF296, R3HDM4, ZDHHC12, RBM42, PRMT2IP, TEDC1, STRN4,
GMIP, GATAD2A, MCM5, TKT, ARHGEF1, CCDC22, CCDC97, ZNF668, TACC3, NCAPD2, RFXANK, NOC4L, NCAPH2, STX10, GMEB2, ACD, MED16, DUS3L, SF3A2, GRK2, COPE, RNF126, PPP4C, LRWD1, RAVER1,
AXIN1, TELO2, TOR2A, POLD1, RPUSD1, BRAT1, PFN1, YDJC, CCDC137, RALY, PRR7, ARHGDIA, EIF3G, MIIP, PPP6R1, DDX41, SHKBP1, DCAF15, E2F4, DDX39A, DDX49, KRI1, MAD1L1, PTBP1, NUP62,
SART1, DHX34
